cis-Golgi network
Canis lupus familiaris, Gene Ontology annotations

The network of interconnected tubular and cisternal structures located at the convex side of the Golgi apparatus, which abuts the endoplasmic reticulum.

Identifier: GO:0005801
Synonyms: cis Golgi network
Parent terms: is a intracellular membrane-bounded organelle; part of Golgi apparatus
Child terms with annotated genes: cis-Golgi network membrane (8)
Aspect: cellular component
Evidence codes: IBA biological aspect of ancestor; IEA electronic annotation

Genes annotated directly (2):
- KDELR1 (KDEL endoplasmic reticulum protein retention receptor 1): is active in, IBA
- KDELR2 (KDEL endoplasmic reticulum protein retention receptor 2): is active in, IBA

Genes annotated directly: located in, IEA (18):
- AKAP9 (A-kinase anchoring protein 9)
- B3GAT3 (beta-1,3-glucuronyltransferase 3)
- BCL9 (BCL9 transcription coactivator)
- COG3 (component of oligomeric golgi complex 3)
- FKTN (fukutin)
- GBF1 (golgi brefeldin A resistant guanine nucleotide exchange factor 1)
- GOLGA5 (golgin A5)
- GOSR1 (golgi SNAP receptor complex member 1)
- HOOK3 (hook microtubule tethering protein 3)
- IFT20 (intraflagellar transport 20)
- MAP6D1 (MAP6 domain containing 1)
- RAB29 (RAB29, member RAS oncogene family)
- RAB30 (RAB30, member RAS oncogene family)
- SCFD1 (sec1 family domain containing 1)
- SCYL1 (SCY1 like pseudokinase 1)
- TRAPPC6B (trafficking protein particle complex subunit 6B)
- TRIP11 (thyroid hormone receptor interactor 11)
- YIPF7 (Yip1 domain family member 7)

Genes annotated directly: is active in, IBA | located in, IEA (6):
GOLGA2, GOLGB1, LRPAP1, MAP6, SLC35H1, TRAPPC6A

Further genes annotated to more specific terms (7):
TRAPPC3L RAB18 TRAPPC3 PMEL PLEKHA8 TMEM165 RNF183
